Discoglossus sardus: curated Gene Ontology annotations
Source: UniProt-GOA
Evidence codes: EXP inferred from experiment

extracellular region (cellular component, GO:0005576)
- P0DTV5 (Frenatin-2D): located in, EXP PMID:23262358
- P0DTV4 (Frenatin-2.1D): located in, EXP PMID:23262358
